Organism: Schizosaccharomyces pombe
Source: Gene Ontology annotations
Aspect: molecular function
Evidence codes: IBA biological aspect of ancestor; IGI genetic interaction

Genes annotated directly (1):
- mag1: enables, IGI with UniProtKB:P05100 PMID:8921872; IBA

GO term: DNA-3-methyladenine glycosylase activity
Catalysis of the reaction: DNA containing 3-methyladenine + H2O = DNA with abasic site + 3-methyladenine. This reaction is the hydrolysis of DNA by cleavage of the N-C1' glycosidic bond between the damaged DNA 3-methyladenine and the deoxyribose sugar to remove the 3-methyladenine, leaving an abasic site.
Identifier: GO:0008725
Synonyms: DNA-3-methyladenine glycosylase I activity
Parent terms: is a DNA-3-methylbase glycosylase activity
